Relations of Homo sapiens USP30 in curated interaction databases, through Pathway Commons

USP30 interacts with AARS2 (BioGRID) [PMID 34079125]; ABTB2 (BioGRID) [PMID 33961781]; ACBD5 (BioGRID) [PMID 34079125]; ADAM30 (IntAct/BioGRID) [PMID 28514442, 33961781]; AIFM1 (IntAct/BioGRID) [PMID 29568061, 34079125]; AKAP1 (BioGRID) [PMID 34079125]; APC (BioGRID) [PMID 29045831]; ATXN1 (IntAct) [PMID 32814053]; BAX (BioGRID) [PMID 34381024]; C1QA (BioGRID) [PMID 33961781]; C1QB (IntAct/BioGRID) [PMID 26186194, 28514442, 33961781]; C1QC (BioGRID) [PMID 33961781]; CCAR2 (BioGRID) [PMID 35913115]; CD164L2 (IntAct/BioGRID) [PMID 28514442]; CD79A (IntAct/BioGRID) [PMID 28514442]; CLEC16A (BioGRID) [PMID 36538041]; CLEC2B (BioGRID) [PMID 33961781]; CLPB (IntAct/BioGRID) [PMID 19615732]; COX14 (IntAct/BioGRID) [PMID 29568061]; CTNNB1 (BioGRID) [PMID 30323974]; CUL3 (BioGRID) [PMID 35563538]; CXCR4 (BioGRID) [PMID 33961781]; DDX28 (BioGRID) [PMID 32877691]; EFNB3 (BioGRID) [PMID 33961781]; ESR1 (IntAct/BioGRID) [PMID 31527615].
USP30 interacts with ESR2 (BioGRID) [PMID 29509190]; EXD2 (BioGRID) [PMID 32877691]; EXOSC7 (IntAct/BioGRID) [PMID 26186194, 28514442, 33961781]; EXT2 (IntAct/BioGRID) [PMID 28514442, 33961781]; FGFR3 (IntAct/BioGRID) [PMID 35384245]; FHIP2B (IntAct) [PMID 34882091]; FIS1 (BioGRID) [PMID 32877691]; FKBP8 (BioGRID) [PMID 32877691]; GRPR (IntAct/BioGRID) [PMID 28514442, 33961781]; HAX1 (BioGRID) [PMID 32877691]; HCST (BioGRID) [PMID 33961781]; HNF4A (BIND) [PMID 14988562]; HSCB (IntAct/BioGRID) [PMID 28380382]; HSD3B7 (BioGRID) [PMID 34079125]; HTRA2 (IntAct/BioGRID) [PMID 31617661]; IFT20 (BioGRID) [PMID 33961781]; IMMP1L (IntAct/BioGRID) [PMID 31617661]; IMMP2L (IntAct/BioGRID) [PMID 31617661]; INS (BioGRID) [PMID 32457219]; JTB (BioGRID) [PMID 33961781]; KLRC4 (BioGRID) [PMID 33961781]; LACTB (IntAct/BioGRID) [PMID 31617661]; LDLRAD1 (BioGRID) [PMID 33961781]; LRFN4 (IntAct/BioGRID) [PMID 28514442, 33961781]; MAGEA8 (BioGRID) [PMID 33961781].
USP30 interacts with MARCHF5 (BioGRID) [PMID 32877691, 34964862]; MAVS (BioGRID) [PMID 32877691]; MGST3 (IntAct/BioGRID) [PMID 29568061]; MPND (IntAct/BioGRID) [PMID 19615732]; MPPE1 (IntAct/BioGRID) [PMID 28514442]; MTCH1 (BioGRID) [PMID 32877691]; MTCH2 (BioGRID) [PMID 32877691]; MTG2 (BioGRID) [PMID 32877691]; MTNAP1 (BioGRID) [PMID 32877691]; MTX2 (BioGRID) [PMID 32877691]; MYC (BioGRID) [PMID 36474192]; NLRP3 (BioGRID) [PMID 34883112]; NOL4 (BioGRID) [PMID 33961781]; OCIAD1 (BioGRID) [PMID 32877691]; OMA1 (IntAct/BioGRID) [PMID 31617661]; OPA1 (BioGRID) [PMID 32877691]; P2RX5 (IntAct/BioGRID) [PMID 28514442, 33961781]; PACC1 (IntAct/BioGRID) [PMID 28514442, 33961781]; PCDHB11 (IntAct/BioGRID) [PMID 28514442]; PCDHGB1 (IntAct/BioGRID) [PMID 28514442, 33961781]; PEX3 (BioGRID) [PMID 34079125]; PHB2 (BioGRID) [PMID 34079125]; PLA2G10 (IntAct/BioGRID) [PMID 28514442, 33961781]; PLD6 (BioGRID) [PMID 35007762]; PLEKHA4 (BioGRID) [PMID 31091453].
USP30 interacts with PLGRKT (IntAct/BioGRID) [PMID 29568061]; POLG (BioGRID) [PMID 33657094]; POMK (IntAct/BioGRID) [PMID 26186194, 28514442, 33961781]; PRKN (BioGRID) [PMID 28945249]; PTPN1 (BioGRID) [PMID 32877691]; PTRH2 (BioGRID) [PMID 29568061]; PVR (IntAct/BioGRID) [PMID 28514442, 33961781]; PXMP2 (BioGRID) [PMID 34079125]; QKI (IntAct/BioGRID) [PMID 19615732]; RAB5C (BioGRID) [PMID 34079125]; RFTN2 (IntAct/BioGRID) [PMID 28514442, 33961781]; RHBDD2 (IntAct/BioGRID) [PMID 32296183]; RHOT2 (BioGRID) [PMID 32877691]; RMDN3 (BioGRID) [PMID 32877691]; RPS27A (DIP) [PMID 24896179, 25621951]; SCN3B (IntAct/BioGRID) [PMID 28514442, 33961781]; SF3A1 (IntAct/BioGRID) [PMID 19615732]; SFXN1 (BioGRID) [PMID 34079125]; SLC25A46 (BioGRID) [PMID 32877691]; SLC25A51 (BioGRID) [PMID 32877691]; SLC31A1 (BioGRID) [PMID 33961781]; SS18L1 (IntAct/BioGRID) [PMID 19615732]; SURF1 (BioGRID) [PMID 32877691]; TIMM8A (IntAct/BioGRID) [PMID 19615732]; TOMM20 (IntAct/BioGRID) [PMID 25739811, 29568061, 32142684, 32142685].
USP30 interacts with TOMM22 (IntAct/BioGRID) [PMID 25739811, 29568061]; TOMM40 (BioGRID) [PMID 32142684]; TOMM70 (BioGRID) [PMID 32142684]; TTYH1 (BioGRID) [PMID 33961781]; UBA52 (DIP) [PMID 24896179, 25621951]; UBB (DIP/BioGRID) [PMID 24896179, 25621951, 28945249]; UBC (IntAct/DIP/BioGRID) [PMID 24896179, 25527291, 25621951, 28945247, 29576527, 32484330 and 1 more]; YME1L1 (IntAct/BioGRID) [PMID 31617661]; YTHDC1 (BioGRID) [PMID 34048709].